# Amyloid angiopathy

Organism: Homo sapiens
Source: DisGeNET, all sources
Class: Disease or Syndrome

Score below 0.1, mostly text-mined (9):
- APP (amyloid beta precursor protein)
- APOE (apolipoprotein E)
- CST3 (cystatin C)
- MAPT (microtubule associated protein tau)
- PSEN1 (presenilin 1)
- PSEN2 (presenilin 2)
- TTR (transthyretin)
- TSHZ1 (teashirt zinc finger homeobox 1)
- TARDBP (TAR DNA binding protein)

UMLS: C2931784
